Organism: Homo sapiens
Source: miEAA, GO Annotations indirect mature

microRNAs (78):
hsa-miR-1-3p, hsa-miR-106b-5p, hsa-miR-1200, hsa-miR-1207-5p, hsa-miR-1245a, hsa-miR-1252-5p, hsa-miR-1297, hsa-miR-1321, hsa-miR-16-5p, hsa-miR-18a-3p, hsa-miR-1915-3p, hsa-miR-197-3p, hsa-miR-1976, hsa-miR-19a-5p, hsa-miR-19b-1-5p, hsa-miR-19b-2-5p, hsa-miR-2052, hsa-miR-26a-5p, hsa-miR-26b-5p, hsa-miR-3202, hsa-miR-335-5p, hsa-miR-3689d, hsa-miR-3714, hsa-miR-3915, hsa-miR-3928-3p,
hsa-miR-4270, hsa-miR-4279, hsa-miR-4324, hsa-miR-4434, hsa-miR-4441, hsa-miR-4465, hsa-miR-4476, hsa-miR-4516, hsa-miR-4638-5p, hsa-miR-4710, hsa-miR-4722-3p, hsa-miR-4726-3p, hsa-miR-4739, hsa-miR-4756-5p, hsa-miR-4763-3p, hsa-miR-4765, hsa-miR-4779, hsa-miR-544b, hsa-miR-5571-5p, hsa-miR-5697, hsa-miR-5703, hsa-miR-605-3p, hsa-miR-615-3p, hsa-miR-629-3p, hsa-miR-640,
hsa-miR-660-3p, hsa-miR-6727-3p, hsa-miR-6747-3p, hsa-miR-6754-5p, hsa-miR-6760-5p, hsa-miR-6764-5p, hsa-miR-6770-5p, hsa-miR-6790-3p, hsa-miR-6791-3p, hsa-miR-6805-5p, hsa-miR-6808-5p, hsa-miR-6821-3p, hsa-miR-6829-3p, hsa-miR-6840-3p, hsa-miR-6851-5p, hsa-miR-6869-5p, hsa-miR-6876-5p, hsa-miR-6878-5p, hsa-miR-6880-5p, hsa-miR-6893-5p, hsa-miR-7106-5p, hsa-miR-7515, hsa-miR-765, hsa-miR-7847-3p, hsa-miR-7854-3p,
hsa-miR-8079, hsa-miR-92a-3p, hsa-miR-940

microRNA set: carboxylesterase activity (GO:0106435)
